Organism: Homo sapiens
Source: Human Phenotype Ontology gene annotations

Genes with this phenotype in their diseases (1):
- SETBP1 (SET binding protein 1): Schinzel-Giedion syndrome (ORPHA:798, occasional)

Further genes annotated to more specific terms (15):
COL1A2 FOXL1 ENPP1 BPTF POU3F4 PSMD12 RAD21 ABCC6 STAG2 NOG FLT3LG COL1A1 SMARCA4 IL11RA GDF6

Phenotype: Abnormal stapes morphology
An abnormality of the stapes, a stirrup-shaped ossicle in the middle ear.
Identifier: HP:0008628
Synonyms: Stapedial abnormalities
Parent terms: is a Abnormality of the middle ear ossicles
Child terms with annotated genes: Otosclerosis (8); Stapes ankylosis (6); Absent stapes (1)
